Experiment (factor, cell type, genome): HNF4G HEPG2 HG19
Species: Homo sapiens
Database: ChEA3, ENCODE ChIP-seq library
Content: genes bound by the factor in one ENCODE ChIP-seq experiment

Putative targets (556):
APOF ALG11 SERPINF2 DQX1 ABCC6P2 MTUS1 C4BPB AQP11 ARID1A SNAPC2 QPRT FABP1 ZNF443 FASTKD1 ZNF184 POLRMT NDUFS1 H1-10-AS1 NLRP14 ENC1 FAHD1 SLC7A5P2 BDH1 PKLR ZNF638
RAB42 TTR SLC45A4 CREB3L3 PTK2B C1GALT1 H1-0 POLR3A SCAF11 DCAF17 IGF2BP2 NGEF MMADHC UBA6-DT PGLYRP2 RAD54L SERTAD2 SLC20A1 TIGD2 CHDH ATP7B ZNF600 GNA11 PAK4 TAOK3
LINC00479 PCK1 GSDMD SEMA4G SERPINF1 IGSF23 ITPKC GFM1 DCAF11 BIRC2 EMX1 HSPE1-MOB4 CRADD UBE2R2 MIR3193 MCRIP1 PYGL XYLB DEAF1 NEK2 G6PC1 SCAF4 ITGB1BP2 MEX3A STAT5B
DENND5B ZNF362 MAN1A1 F10 STK24 HAGH ATXN1 N4BP2L1 GDF7 HNMT TF FCHO2 EIF6 NFE2L2 EPS8L3 NAB1 TSKU BPHL MLF2 GCHFR NPTXR SACK1H GRTP1 MIR3176 UGDH
AHSG MIR3189 MRPS24 PAFAH2 POLE AGMAT SLC2A4RG MIR3615 ZBED4 FAABTP CLDN23 IST1 RPS26 SLC39A5 PGPEP1 TRAF4 ACSL5 SPATA2 NINJ1 CCDC107 MYL12B CYCS SLC39A14 ACADM SERPINB1
ANXA9 IRF2 AGT KIF21A APOC3 CCDC43 FAHD2A TIMCC ZNF219 HSPD1 CCDC142 ERF ACY1 SOX13 HEPACAM TNFRSF10B SNHG5 ZNF223 C3 FKBP10 CTSA B3GNT2 LBX2 APOA4 CAMSAP3
NUDCD1 CDK11A NHERF1 ABAT FGFR4 SP5 SLC35D1 FTL TRIM35 SRPK1 EFNA1 LINS1 RUSC2 CHD9 NFE2 CREB1 PHACTR4 MRPL23-AS1 LINC00313 CSNK1A1 ETV5 KNL1 TMEM202 TTI2 BBS1
VPS54 BCL3 MST1 MASP1 TMT1B ERBB3 IL13RA1 NSL1 TMEM135 CLCN2 ZNF827 MYH7 APOL6 SLC27A5 APOE BLOC1S5 RRBP1 JUNB ORC2 MAF1 GATA4 RPP40 DGAT1 ANKS4B MAOB
CLDN19 SNRPA MAGI1 NBR2 GPR35 CEBPB NEURL2 RAB17 ACAT2 CCDC50 FZD5 DENND1C MTARC1 LRRC1 ZNF214 CDKN2AIP CNKSR3 HPN ECE1 H4C3 F11 IDH1 PPIL2 RUNX1-IT1 PUS10
ASGR2 NUP210 ETFA FNIP1 TMEM198 NCOA2 ACOT13 PANK1 SLC5A9 AMN RABGGTB MIR194-2 HAAO ZNF747 MIR1250 OTULIN VIL1 ZNF696 SLC22A10 TACO1 TNRC6A APOA2 TXNDC11 MGST2 GALE
TCAF1 SMYD5 TNS3 ABCC3 LASP1 PRKCSH ABLIM1 SOD2 UFL1 TMEM150A F12 ZSWIM3 ZFP36L2 NDUFA6 RBP5 ATXN7L1 STX16 COQ5 NEAT1 NEU4 MAT1A SERPIND1 GFER APOC2 TFDP2
MIXL1 GDF15 TINAGL1 VOPP1 ZC3H12D TRAPPC10 RBFOX2 TEAD3 RAB32 RMRP C8A SELENOP ASGR1 TDP2 F2 SLC28A1 ECHDC2 LRP2 PTGDR2 LRRC75B CYP8B1 LRRC40 CHST13 AHCY POFUT3
ISOC1 ENY2 DLX2 SHARPIN GDI2 SUCLA2 EPO TTC31 ALDH6A1 EEF1B2 SYN3 NPM2 ZNF629 PRODH2 A2M UROC1 BCL2L1 SLC22A7 PKIG STRN3 PEX13 MAN2C1 HDAC7 TRIM15 H1-10
ZNF230 PLEKHG6 PTPA PDZK1 CCDC68 SAT2 BLTP3B WNK4 PROZ BLOC1S5-TXNDC5 P3H4 TRIM8 PLA2G12B HADHB ASB7 PHF8 MIR1915 TMEM80 TMEM177 GPR108 SUN2 STARD7 MST1P2 UCKL1 CYP4F3
HMGCS1 ISOC2 NID1 GIPC2 CYP27A1 COQ8B PINK1 USP35 JUND ODAD3 SRSF11 SEPHS2 YIF1A AKAP1 SLC25A1 CRK FAM3C GPR107 SURF4 HPR TADA1 KIF13B CUEDC2 TIPE1 NPTN
SERPINB9P1 DNAJC15 TRMT2A ADM FGA PIPOX NR1I3 OGA KIF16B VAMP5 TMEM51 RBMS1 ERRFI1 HGD LAMB2 CCL20 KLC4 TRIM47 IL17RB AURKA CRAT ACOX2 NCOA4 CSTF1 UBA6
FBLN1 FUT5 GLTPD2 SERPINC1 KMT5A MYO5B LINC00112 ORM2 CDK11B MGAT1 HADHA RAP1GAP SLC10A5 IL32 CSRNP1 SLC25A20 KATNAL1 TATDN3 CAMK2N1 EZH1 ARHGEF16 VANGL1 CBY3 SLC34A3 GXYLT1
VEGFA BRCA1 INHBE PWP1 RAD50 UBR4 HNF1B TAF4 UBC MOGAT3 PRDX6 DAO LAMA5 PCGF5 EPHX2 MIR3188 ACOT8 TPRN FTCD NQO2 CES1 TMEM167B AFMID CLYBL CYB5A
PIK3R2 TSLIG3B NR0B2 SEC16B SPECC1L MIEF1 KYNU CDC27 STX16-NPEPL1 KDELR2 TMBIM1 HSPE1 A1BG MIR4437 CMTM8 FAM169A GPR160 POLR2H PPTC7 CLASP1 B4GALT4 CST5 CHRAC1 CERS4 ZBTB7B
ATXN2 ACY3 GGNBP2 GNG4 NFATC3 PEX10 TRNP1 UMPS PEPD ZFAND2B GMNN TYMP SPATS2L ACIN1 PLXNB1 GDF10 CX3CL1 MASP2 SLC25A33 LAPTM4A NPSR1-AS1 MIR7-3HG SAMHD1 CA5A APOA1
SLC22A9 ETNPPL IFNGR1 APOB LEAP2 VTN SF3B2 SARDH NIPSNAP1 MMP15 CYP7A1 AGPAT1 PRR13 MSH3 DECR2 MIR629 AGXT2 CPPED1 MIR3131 IL22RA1 ID1 PXMP2 TFR2 SLC47A1 SEC23A
ENTPD8 BRIP1 RANBP1 ZNF101 PHRF1 PNPO AP1AR ZNF764 HSD17B4 GSTK1 MRPL20 BHLHA15 HNF1A FAF2 CMC1 MIR3148 TK1 KIAA2013 CCL16 TMEM139 MLX PRAP1 LAD1 ZNF548 F7
POLR1H RNF5P1 ZNF687 SOAT2 LCAT ALKBH7
